fungal-type vacuole lumen
Candida albicans SC5314, Gene Ontology annotations

The volume enclosed within the vacuolar membrane of a vacuole, the shape of which correlates with cell cycle phase. An example of this structure is found in Saccharomyces cerevisiae.

Identifier: GO:0000328
Synonyms: lumen of vacuole with cell cycle-correlated morphology
Parent terms: is a vacuolar lumen; part of fungal-type vacuole
Aspect: cellular component
Evidence codes: IBA biological aspect of ancestor; IDA direct assay; IEA electronic annotation

Genes annotated directly (6):
- AMS1 (alpha-mannosidase): located in, IEA
- APE2 (metallo-aminopeptidase): located in, IEA
- CAALFM_C401830CA (uncharacterized protein): is active in, IBA
- CAALFM_C403050CA (Gly-Xaa carboxypeptidase): is active in, IBA
- LKH1 (bifunctional aminopeptidase/epoxide hydrolase): located in, IEA
- SLP3: located in, IDA PMID:29389961
